Gene group: THO complex (THOC)
Organism: Homo sapiens
Source: HGNC gene groups
References: PMID:27679854, PMID:22178508.
Identifier: HGNC group 770
Parent terms: subgroup of Transcription and export complex 1 subunits

Members (7):
- ALYREF (Aly/REF export factor)
- THOC1 (THO complex subunit 1)
- THOC2 (THO complex subunit 2)
- THOC3 (THO complex subunit 3)
- THOC5 (THO complex subunit 5)
- THOC6 (THO complex subunit 6)
- THOC7 (THO complex subunit 7)
